# Severe hereditary factor VIII deficiency disease

Organism: Homo sapiens
Source: Enrichr library DisGeNET
Set type: genes associated with a disease
Resource: https://www.disgenet.org

Genes (22):
AK3, BAX, CGA, COX8A, CTLA4, F3, F8, F8A1, F8A2, F8A3, F9, FCGR2A, HLA-DOA, HLA-DRB1, HMOX1, IGH, MYC, SERPINA5, TBX1, TGFB1, TNF, VWF
